Organism: Rattus norvegicus
Source: miRecords validated targets

Validated targets (1):
- Pdcd4 (programmed cell death 4): PMID 19158092

microRNA: mmu-miR-21
